Organism: Aspergillus nidulans FGSC A4
Source: Gene Ontology annotations
Aspect: biological process
Evidence codes: IBA biological aspect of ancestor

Genes annotated directly (1):
- ANIA_00418 (urea transporter ureA): involved in, IBA

GO term: putrescine transport
The directed movement of putrescine into, out of or within a cell, or between cells, by means of some agent such as a transporter or pore. Putrescine is 1,4-diaminobutane, the polyamine formed by decarboxylation of ornithine and the metabolic precursor of spermidine and spermine.
Identifier: GO:0015847
Parent terms: is a polyamine transport
